post-Golgi vesicle-mediated transport
Homo sapiens, Harmonizome dataset GO Biological Process Annotations 2025

The directed movement of substances from the Golgi to other parts of the cell, including organelles and the plasma membrane, mediated by small transport vesicles. (Gene Ontology, GO_0006892)

Link: http://amigo.geneontology.org/amigo/term/GO:0006892
Set type: biological process
Association: gene-biological process associations from curated gene annotations
Measurement: association by literature curation

Genes (62):
- SCAMP2 (secretory carrier membrane protein 2)
- RAB3IP (RAB3A interacting protein)
- GGA1 (golgi associated, gamma adaptin ear containing, ARF binding protein 1)
- AP4M1 (adaptor related protein complex 4 subunit mu 1)
- MYO5A (myosin VA)
- LLGL1 (LLGL scribble cell polarity complex component 1)
- RAB10 (RAB10, member RAS oncogene family)
- STXBP5L (syntaxin binding protein 5L)
- EXOC6B (exocyst complex component 6B)
- SORT1 (sortilin 1)
- VPS35L (VPS35 endosomal protein sorting factor like)
- GGA3 (golgi associated, gamma adaptin ear containing, ARF binding protein 3)
- AP3D1 (adaptor related protein complex 3 subunit delta 1)
- RAB14 (RAB14, member RAS oncogene family)
- ARFGEF2 (ARF guanine nucleotide exchange factor 2)
- DNM2 (dynamin 2)
- SNAP23 (synaptosome associated protein 23)
- VPS13A (vacuolar protein sorting 13 homolog A)
- SCFD1 (sec1 family domain containing 1)
- VTI1B (vesicle transport through interaction with t-SNAREs 1B)
- EXOC8 (exocyst complex component 8)
- EXOC1 (exocyst complex component 1)
- PTGES2 (prostaglandin E synthase 2)
- VPS52 (VPS52 subunit of GARP complex)
- RAB13 (RAB13, member RAS oncogene family)
- CORO7-PAM16 (CORO7-PAM16 readthrough)
- LLGL2 (LLGL scribble cell polarity complex component 2)
- VPS54 (VPS54 subunit of GARP complex)
- MON2 (MON2 regulator of endosome-to-Golgi trafficking)
- MYO1B (myosin IB)
- STEAP2 (STEAP2 metalloreductase)
- KIF16B (kinesin family member 16B)
- CCDC93 (CCC complex scaffolding subunit CCDC93)
- KLHL20 (kelch like family member 20)
- SEC16A (SEC16 homolog A, endoplasmic reticulum export factor)
- NUDT19 (nudix hydrolase 19)
- DOP1B (DOP1 leucine zipper like protein B)
- SYS1 (SYS1 golgi trafficking protein)
- EPS15 (epidermal growth factor receptor pathway substrate 15)
- ARL3 (ARF like GTPase 3)
- SCAMP3 (secretory carrier membrane protein 3)
- RABEP1 (rabaptin, RAB GTPase binding effector protein 1)
- GGA2 (golgi associated, gamma adaptin ear containing, ARF binding protein 2)
- AP1G1 (adaptor related protein complex 1 subunit gamma 1)
- EXOC2 (exocyst complex component 2)
- SCAMP1 (secretory carrier membrane protein 1)
- OSBPL5 (oxysterol binding protein like 5)
- CCDC22 (CCC complex scaffolding subunit CCDC22)
- SORCS1 (sortilin related VPS10 domain containing receptor 1)
- AP2A1 (adaptor related protein complex 2 subunit alpha 1)
- VPS13C (vacuolar protein sorting 13 homolog C)
- EXOC6 (exocyst complex component 6)
- AP1G2 (adaptor related protein complex 1 subunit gamma 2)
- VTI1A (vesicle transport through interaction with t-SNAREs 1A)
- SORL1 (sortilin related receptor 1)
- GOLGA7 (golgin A7)
- STXBP5 (syntaxin binding protein 5)
- COMMD1 (copper metabolism domain containing 1)
- EXOC5 (exocyst complex component 5)
- RABIF (RAB interacting factor)
- GOPC (golgi associated PDZ and coiled-coil motif containing)
- EXOC4 (exocyst complex component 4)
